# GO0021846 cell proliferation in forebrain

Organism: Homo sapiens
Source: miEAA, miRWalk GO mature

microRNAs (18):
hsa-miR-103a-3p, hsa-miR-124-3p, hsa-miR-128-3p, hsa-miR-132-3p, hsa-miR-138-5p, hsa-miR-141-3p, hsa-miR-153-3p, hsa-miR-15a-5p, hsa-miR-16-5p, hsa-miR-181a-5p, hsa-miR-200a-3p, hsa-miR-200b-3p, hsa-miR-200c-3p, hsa-miR-205-5p, hsa-miR-221-3p, hsa-miR-320a-3p, hsa-miR-335-5p, hsa-miR-429
